Kernicterus
Homo sapiens, DisGeNET, all sources

UMLS: C0022610
Class: Disease or Syndrome

Score 0.3 or more (1):
UGT1A1

Score 0.1 to 0.3 (1):
- G6PD (glucose-6-phosphate dehydrogenase)

Score below 0.1, mostly text-mined (15):
- ALB (albumin)
- CAT (catalase)
- CHAT (choline O-acetyltransferase)
- GAD1 (glutamate decarboxylase 1)
- MDM4 (MDM4 regulator of p53)
- ABCC1 (ATP binding cassette subfamily C member 1 (ABCC1 blood group))
- MSH3 (mutS homolog 3)
- ABCB1 (ATP binding cassette subfamily B member 1)
- SLC4A1 (solute carrier family 4 member 1 (Diego blood group))
- TBC1D9 (TBC1 domain family member 9)
- UGT1A10 (UDP glucuronosyltransferase family 1 member A10)
- UGT1A8 (UDP glucuronosyltransferase family 1 member A8)
- UGT1A7 (UDP glucuronosyltransferase family 1 member A7)
- UGT1A6 (UDP glucuronosyltransferase family 1 member A6)
- UGT1A4 (UDP glucuronosyltransferase family 1 member A4)
